Constriction, Pathologic
Homo sapiens, Harmonizome dataset CTD Gene-Disease Associations

Link: http://ctdbase.org/detail.go?type=disease&acc=MESH:D003251
Set type: disease
Association: gene-disease associations by manual literature curation
Measurement: association by literature curation

Genes (56):
NFKBIA NOS3 NFKB1 IL1B TP53 MMP1 VEGFA CCND1 CDKN1A CCL2 MAPK3 BCL2L1 MAPK1 RELA ABCB1 F3 AKR1C2 BAX COL1A1 F2 SLC22A7 IGF1 PTGS2 DDIT3 FGF2
CASP3 FOS IL6 CXCL8 MBP MYC CAT MMP9 CASP8 BIRC5 VCAM1 JUN IGF1R PCNA MMP3 SERPINE1 HIF1A PARP1 EDN1 AKT1 VCAN AGT CASP9 MAP2K1 EGFR
TNF NME1 VIM PECAM1 TFRC MCL1
